Gene list: Diarrhea
Species: Homo sapiens
Database: Harmonizome dataset DisGeNET Gene-Disease Associations
Description: A gastrointestinal system disease described as the condition of having frequent loose or liquid bowel movements. Acute diarrhea is a common cause of death in developing countries and the second most common cause of infant deaths worldwide. The loss of fluids through diarrhea can cause severe dehydration which is one cause of death in diarrhea sufferers. Along with water, sufferers also lose dangerous amounts of important salts, electrolytes, and other nutrients. There are at least four types of diarrhea: secretory diarrhea, osmotic diarrhea, motility-related diarrhea, and inflammatory diarrhea. (Human Disease Ontology, DOID_13250)
Link: https://www.disgenet.org/browser/0/1/0/C0474496
Set type: disease
Association: gene-disease associations curated from genetic association studies
Measurement: genetic association by data aggregation from genome-wide association and other genetic association studies

Genes (129):
- ABCG2 (ATP binding cassette subfamily G member 2 (JR blood group))
- ADCY3 (adenylate cyclase 3)
- ADIPOQ (adiponectin, C1Q and collagen domain containing)
- AHSA1 (activator of HSP90 ATPase activity 1)
- AIMP2 (aminoacyl tRNA synthetase complex interacting multifunctional protein 2)
- APOE (apolipoprotein E)
- AQP8 (aquaporin 8)
- ATP8B1 (ATPase phospholipid transporting 8B1)
- BCHE (butyrylcholinesterase)
- BDNF (brain derived neurotrophic factor)
- C4BPA (complement component 4 binding protein alpha)
- CASR (calcium sensing receptor)
- CCL11 (C-C motif chemokine ligand 11)
- CCL20 (C-C motif chemokine ligand 20)
- CD68 (CD68 molecule)
- CDC42 (cell division cycle 42)
- CFH (complement factor H)
- CFL1 (cofilin 1)
- CLDN15 (claudin 15)
- CLDN2 (claudin 2)
- CLDN7 (claudin 7)
- CNR1 (cannabinoid receptor 1)
- COMT (catechol-O-methyltransferase)
- CPE (carboxypeptidase E)
- CRK (CRK proto-oncogene, adaptor protein)
- CXCL8 (C-X-C motif chemokine ligand 8)
- CYP2E1 (cytochrome P450 family 2 subfamily E member 1)
- DECR1 (2,4-dienoyl-CoA reductase 1)
- DGAT1 (diacylglycerol O-acyltransferase 1)
- EPCAM (epithelial cell adhesion molecule)
- F2RL1 (F2R like trypsin receptor 1)
- FAS (Fas cell surface death receptor)
- FGF19 (fibroblast growth factor 19)
- FGFR4 (fibroblast growth factor receptor 4)
- FN1 (fibronectin 1)
- FUT2 (fucosyltransferase 2 (H blood group))
- GCG (glucagon)
- GFAP (glial fibrillary acidic protein)
- GOT2 (glutamic-oxaloacetic transaminase 2)
- GRAP2 (GRB2 related adaptor protein 2)
- GSK3B (glycogen synthase kinase 3 beta)
- GSTK1 (glutathione S-transferase kappa 1)
- GSTM1 (glutathione S-transferase mu 1)
- GUCA2B (guanylate cyclase activator 2B)
- GUCY2C (guanylate cyclase 2C)
- HLA-DQA1 (major histocompatibility complex, class II, DQ alpha 1)
- HP (haptoglobin)
- HTR3A (5-hydroxytryptamine receptor 3A)
- HTR3E (5-hydroxytryptamine receptor 3E)
- HTR7 (5-hydroxytryptamine receptor 7)
- IFIT3 (interferon induced protein with tetratricopeptide repeats 3)
- IL10 (interleukin 10)
- IL6 (interleukin 6)
- KLB (klotho beta)
- LAMP3 (lysosome associated membrane protein 3)
- LEP (leptin)
- LSAMP (limbic system associated membrane protein)
- MAG (myelin associated glycoprotein)
- MAP2 (microtubule associated protein 2)
- MAPK1 (mitogen-activated protein kinase 1)
- MAPK14 (mitogen-activated protein kinase 14)
- MAPT (microtubule associated protein tau)
- MLXIPL (MLX interacting protein like)
- MPO (myeloperoxidase)
- MYLK (myosin light chain kinase)
- MYLK2 (myosin light chain kinase 2)
- MYLK3 (myosin light chain kinase 3)
- NEUROG3 (neurogenin 3)
- NGF (nerve growth factor)
- NHERF4 (NHERF family PDZ scaffold protein 4)
- NOS3 (nitric oxide synthase 3)
- NQO1 (NAD(P)H quinone dehydrogenase 1)
- NR1I2 (nuclear receptor subfamily 1 group I member 2)
- NR3C2 (nuclear receptor subfamily 3 group C member 2)
- NXPH1 (neurexophilin 1)
- OCLN (occludin)
- OPRM1 (opioid receptor mu 1)
- OR2AG1 (olfactory receptor family 2 subfamily AG member 1)
- P2RY2 (purinergic receptor P2Y2)
- P2RY4 (pyrimidinergic receptor P2Y4)
- PDZD2 (PDZ domain containing 2)
- PLG (plasminogen)
- PLVAP (plasmalemma vesicle associated protein)
- POLDIP2 (DNA polymerase delta interacting protein 2)
- PRF1 (perforin 1)
- PRKG2 (protein kinase cGMP-dependent 2)
- PRNP (prion protein (Kanno blood group))
- PRSS57 (serine protease 57)
- RAP1A (RAP1A, member of RAS oncogene family)
- RAPGEF3 (Rap guanine nucleotide exchange factor 3)
- RBP2 (retinol binding protein 2)
- RETN (resistin)
- RNF19A (ring finger protein 19A, RBR E3 ubiquitin protein ligase)
- S100A10 (S100 calcium binding protein A10)
- SAA1 (serum amyloid A1)
- SAA2 (serum amyloid A2)
- SCN9A (sodium voltage-gated channel alpha subunit 9)
- SELP (selectin P)
- SGSM3 (small G protein signaling modulator 3)
- SH2D3A (SH2 domain containing 3A)
- SLC52A1 (solute carrier family 52 member 1)
- SLC6A4 (solute carrier family 6 member 4)
- SLC9A3 (solute carrier family 9 member A3)
- SLCO6A1 (solute carrier organic anion transporter family member 6A1)
- SNCA (synuclein alpha)
- SPINK1 (serine peptidase inhibitor Kazal type 1)
- SPINT1 (serine peptidase inhibitor, Kunitz type 1)
- SPINT2 (serine peptidase inhibitor, Kunitz type 2)
- ST14 (ST14 transmembrane serine protease matriptase)
- STX1A (syntaxin 1A)
- STX2 (syntaxin 2)
- STX3 (syntaxin 3)
- SYNGR3 (synaptogyrin 3)
- TAC1 (tachykinin precursor 1)
- TAPBP (TAP binding protein)
- TARDBP (TAR DNA binding protein)
- TFF1 (trefoil factor 1)
- THBS1 (thrombospondin 1)
- TLR4 (toll like receptor 4)
- TMEM106B (transmembrane protein 106B)
- TNF (tumor necrosis factor)
- TNFSF15 (TNF superfamily member 15)
- TPH1 (tryptophan hydroxylase 1)
- TRPV1 (transient receptor potential cation channel subfamily V member 1)
- TUBB3 (tubulin beta 3 class III)
- TUBB4A (tubulin beta 4A class IVa)
- UGT1A1 (UDP glucuronosyltransferase family 1 member A1)
- VIP (vasoactive intestinal peptide)
- WNT2B (Wnt family member 2B)
